microRNA set: artery morphogenesis (GO:0048844)
Species: Mus musculus
Database: miEAA, GO Annotations indirect mature

microRNAs (91):
mmu-let-7b-5p mmu-miR-100-5p mmu-miR-103-3p mmu-miR-106a-5p mmu-miR-122-5p mmu-miR-124-3p mmu-miR-126a-3p mmu-miR-128-3p mmu-miR-133a-5p mmu-miR-137-3p mmu-miR-140-5p mmu-miR-142a-5p mmu-miR-144-3p mmu-miR-146a-5p mmu-miR-149-5p mmu-miR-150-5p mmu-miR-154-5p mmu-miR-15a-5p mmu-miR-16-1-3p mmu-miR-16-5p mmu-miR-17-3p mmu-miR-17-5p mmu-miR-181a-5p mmu-miR-182-5p mmu-miR-185-5p
mmu-miR-1905 mmu-miR-1941-5p mmu-miR-1943-5p mmu-miR-1953 mmu-miR-1958 mmu-miR-196a-5p mmu-miR-196b-5p mmu-miR-19b-3p mmu-miR-1a-3p mmu-miR-200a-3p mmu-miR-203-3p mmu-miR-206-3p mmu-miR-20a-5p mmu-miR-20b-5p mmu-miR-218-5p mmu-miR-21a-5p mmu-miR-223-3p mmu-miR-23b-3p mmu-miR-24-3p mmu-miR-297a-5p mmu-miR-29b-3p mmu-miR-301b-3p mmu-miR-3065-5p mmu-miR-3075-5p mmu-miR-3090-3p
mmu-miR-30e-5p mmu-miR-324-3p mmu-miR-329-3p mmu-miR-340-5p mmu-miR-344d-3p mmu-miR-344e-3p mmu-miR-345-3p mmu-miR-345-5p mmu-miR-3473a mmu-miR-34b-5p mmu-miR-362-3p mmu-miR-369-3p mmu-miR-374b-5p mmu-miR-381-3p mmu-miR-410-3p mmu-miR-425-5p mmu-miR-466f-3p mmu-miR-466i-3p mmu-miR-466l-3p mmu-miR-466q mmu-miR-467f mmu-miR-499-5p mmu-miR-503-3p mmu-miR-539-3p mmu-miR-541-5p
mmu-miR-669c-3p mmu-miR-669f-3p mmu-miR-672-3p mmu-miR-695 mmu-miR-7212-3p mmu-miR-741-3p mmu-miR-758-3p mmu-miR-7a-5p mmu-miR-7b-5p mmu-miR-8118 mmu-miR-877-3p mmu-miR-882 mmu-miR-9-5p mmu-miR-93-5p mmu-miR-99a-5p mmu-miR-99b-5p
